Pathway: dopamine biosynthetic pathway
Species: Rattus norvegicus
Database: Rat Genome Database Pathway Ontology annotations
Description: Those metabolic reactions involved in the synthesis of dopamine.
Identifier: PW:0000802
Parent terms: is a dopamine metabolic pathway; is a catecholamine biosynthetic pathway
Evidence codes: IDA direct assay; ISO sequence orthology

Genes annotated directly (4):
- Ddc (dopa decarboxylase): ISO PMID:19342614
- Qdpr (quinoid dihydropteridine reductase): ISO PMID:19342614
- Slc18a2 (solute carrier family 18 member A2): IDA PMID:19903816
- Th (tyrosine hydroxylase): IDA PMID:20025246; ISO PMID:19342614
